Disease: disease of metabolism
Species: Xenopus tropicalis
Database: Alliance of Genome Resources disease annotations
Description: A disease that involves errors in metabolic processes of building or degradation of molecules.
Identifier: DOID:0014667
Synonyms: metabolic disease; metabolic diseases; thesaurismoses; thesaurismosis
Parent terms: is a Nutritional and Metabolic Diseases
Child terms with annotated genes: mineral metabolism disease (207); acquired metabolic disease (1037); phosphorus metabolism disease (21); lipid metabolism disorder (594); inherited metabolic disorder (2260); Proteostasis Deficiencies (542); Metabolic Bone Diseases (107); Metabolic Skin Diseases (30); Malabsorption Syndromes (61); Water-Electrolyte Imbalance (18); Metabolic Brain Diseases (282); Metabolic Syndrome (26); Acid-Base Imbalance (44); DNA Repair-Deficiency Disorders (140)
Further genes annotated only to more specific terms: 2818
Evidence codes: IEA electronic annotation

Associated genes (244):
- apcs.2: implicated via orthology, IEA based on CRP (Hsa)
- g6pc1: marker via orthology, IEA based on G6pc1 (Rno)
- LOC100497196: marker via orthology, IEA based on PRL (Hsa)
- ghrl (ghrelin): implicated via orthology, IEA based on GHRL (Hsa)
- fto: implicated via orthology, IEA based on FTO (Hsa)
- ptpn11: implicated via orthology, IEA based on Ptpn11 (Mmu)
- LOC100494743: marker via orthology, IEA based on ICAM1 (Hsa)
- agtr1: implicated via orthology, IEA based on AGTR1 (Hsa)
- cyp27b1: implicated via orthology, IEA based on Cyp27b1 (Rno)
- bche: marker via orthology, IEA based on BCHE (Hsa)
- hspa8: marker via orthology, IEA based on Hspa8 (Rno)
- ythdf1: implicated via orthology, IEA based on PHO92 (Sce)
- tgfb1: marker via orthology, IEA based on Tgfb1 (Rno)
- ren: marker via orthology, IEA based on Ren (Rno)
- nampt: implicated via orthology, IEA based on Nampt (Rno) | marker via orthology, IEA based on NAMPT (Hsa)
- LOC105946059: implicated via orthology, IEA based on EPHX1 (Hsa)
- LOC101734099: marker via orthology, IEA based on C3 (Hsa)
- avp: implicated via orthology, IEA based on AVP (Hsa) | marker via orthology, IEA based on Avp (Rno)
- LOC100491890: marker via orthology, IEA based on Nnmt (Rno)
- LOC100497423: implicated via orthology, IEA based on BAAT (Hsa)
- LOC100493051: marker via orthology, IEA based on Nnmt (Rno)
- lep: marker via orthology, IEA based on LEP (Hsa), Lep (Rno)
- c2: implicated via orthology, IEA based on Cfb (Rno)
- tlr2: marker via orthology, IEA based on Tlr2 (Rno)
- LOC100485824: marker via orthology, IEA based on Nnmt (Rno)
- ephx2: implicated via orthology, IEA based on Ephx2 (Rno)
- LOC100485927: marker via orthology, IEA based on Tlr2 (Rno)
- gckr: implicated via orthology, IEA based on GCKR (Hsa)
- hbe1: implicated via orthology, IEA based on HBB (Hsa)
- f3: marker via orthology, IEA based on F3 (Hsa)
- scd: marker via orthology, IEA based on Scd (Rno)
- dkk1: implicated via orthology, IEA based on Dkk1 (Rno)
- XB5945007 (provisional ortholog of nicotinamide N-methyltransferase): marker via orthology, IEA based on Nnmt (Rno)
- LOC108646250: marker via orthology, IEA based on C3 (Hsa)
- XB5873751: marker via orthology, IEA based on Nnmt (Rno)
- pklr: implicated via orthology, IEA based on Pyk (Dme)
- trpv4l.2: implicated via orthology, IEA based on TRPV4 (Hsa)
- pmp2: marker via orthology, IEA based on FABP4 (Hsa)
- cps1: marker via orthology, IEA based on Cps1 (Rno)
- hbg2: implicated via orthology, IEA based on HBB (Hsa)
- slc4a1: marker via orthology, IEA based on Slc4a1 (Rno)
- mett: marker via orthology, IEA based on Nnmt (Rno)
- shbg: marker via orthology, IEA based on SHBG (Hsa)
- cyp11b1: implicated via orthology, IEA based on CYP11B2 (Hsa)
- XB5771954: marker via orthology, IEA based on Nnmt (Rno)
- alpl: marker via orthology, IEA based on ALPL (Hsa)
- LOC100497161: marker via orthology, IEA based on Nnmt (Rno)
- plat (plasminogen activator, tissue): marker via orthology, IEA based on PLAT (Hsa)
- inmt: marker via orthology, IEA based on Nnmt (Rno)
- acnat1: implicated via orthology, IEA based on BAAT (Hsa)
- LOC100497738: implicated via orthology, IEA based on BAAT (Hsa)
- LOC108645664: marker via orthology, IEA based on Nnmt (Rno)
- LOC101735171 (hemoglobin subunit beta-2): implicated via orthology, IEA based on HBB (Hsa)
- LOC100497762: marker via orthology, IEA based on C3 (Hsa)
- LOC101735031: marker via orthology, IEA based on Nnmt (Rno)
- agt: marker via orthology, IEA based on Agt (Rno)
- apoa5: implicated via orthology, IEA based on APOA5 (Hsa)
- fadd: marker via orthology, IEA based on Fadd (Rno)
- LOC100497260: implicated via orthology, IEA based on BAAT (Hsa)
- LOC100494817 (transient receptor potential cation channel subfamily V member 4): implicated via orthology, IEA based on TRPV4 (Hsa)
- trpv4l: implicated via orthology, IEA based on TRPV4 (Hsa)
- ppargc1a: marker via orthology, IEA based on Ppargc1a (Rno)
- adrb2: implicated via orthology, IEA based on ADRB2 (Hsa)
- il6r: implicated via orthology, IEA based on IL6R (Hsa)
- apom: marker via orthology, IEA based on APOM (Hsa)
- LOC100491215: marker via orthology, IEA based on Nnmt (Rno)
- ythdf3: implicated via orthology, IEA based on PHO92 (Sce)
- ythdf2: implicated via orthology, IEA based on PHO92 (Sce)
- slc4a2: marker via orthology, IEA based on Slc4a2 (Rno)
- aldoa: marker via orthology, IEA based on Aldoa (Rno)
- chek2: marker via orthology, IEA based on Chek2 (Rno)
- acadvl: implicated via orthology, IEA based on Acadvl (Rno)
- bdnf: marker via orthology, IEA based on BDNF (Hsa)
- cldn14 (claudin 14): marker via orthology, IEA based on Cldn14 (Rno)
- otc: marker via orthology, IEA based on Otc (Rno)
- itgav: marker via orthology, IEA based on ITGAV (Hsa)
- apcs.3 (amyloid P component, serum gene 1): implicated via orthology, IEA based on CRP (Hsa)
- ggt1: implicated via orthology, IEA based on GGT1 (Hsa) | marker via orthology, IEA based on GGT1 (Hsa)
- LOC100496940: implicated via orthology, IEA based on BAAT (Hsa)
- nox1: marker via orthology, IEA based on NOX1 (Hsa)
- vcam1: marker via orthology, IEA based on Vcam1 (Rno)
- pck1: marker via orthology, IEA based on Pck1 (Rno)
- LOC100497580: implicated via orthology, IEA based on BAAT (Hsa)
- ccl5: marker via orthology, IEA based on Ccl5 (Rno)
- dld: implicated via orthology, IEA based on LPD1 (Sce)
- slc26a4: marker via orthology, IEA based on Slc26a4 (Rno)
- ptgs2: marker via orthology, IEA based on Ptgs2 (Rno)
- cd40lg (CD40 ligand (TNF superfamily, member 5, hyper-IgM syndrome)): marker via orthology, IEA based on CD40LG (Hsa)
- LOC101733847: marker via orthology, IEA based on Nnmt (Rno)
- ngly1 (N-glycanase 1): implicated via orthology, IEA based on Ngly1 (Rno)
- dmbt1l: marker via orthology, IEA based on CD163 (Hsa)
- trpv4: implicated via orthology, IEA based on TRPV4 (Hsa)
- vwf: marker via orthology, IEA based on VWF (Hsa)
- tf: marker via orthology, IEA based on TF (Hsa)
- tjp2: implicated via orthology, IEA based on TJP2 (Hsa)
- prl.2: marker via orthology, IEA based on PRL (Hsa)
- pten: implicated via orthology, IEA based on Pten (Dme)
- LOC100497323: marker via orthology, IEA based on Nnmt (Rno)
- ppara: marker via orthology, IEA based on Ppara (Rno)
- g6pc1.2: marker via orthology, IEA based on G6pc1 (Rno)
- XB5857568: marker via orthology, IEA based on APOA1 (Hsa)
- LOC100492134: marker via orthology, IEA based on C3 (Hsa)
- LOC100497639: marker via orthology, IEA based on Nnmt (Rno)
- lrpap1 (LDL receptor related protein associated protein 1): implicated via orthology, IEA based on LRPAP1 (Hsa)
- LOC100489852: marker via orthology, IEA based on P2ry2 (Rno)
- XB5846730: marker via orthology, IEA based on Nnmt (Rno)
- acaca: marker via orthology, IEA based on Acaca (Rno)
- hgf: implicated via orthology, IEA based on HGF (Hsa)
- slc5a1: implicated via orthology, IEA based on SLC5A1 (Hsa)
- mlxipl (MLX interacting protein like): marker via orthology, IEA based on Mlxipl (Rno)
- LOC100497748: marker via orthology, IEA based on THBD (Hsa)
- hbe1.2: implicated via orthology, IEA based on HBB (Hsa)
- LOC100496871: marker via orthology, IEA based on Nnmt (Rno)
- gch1: implicated via orthology, IEA based on Gch1 (Rno)
- atp12al: marker via orthology, IEA based on Atp12a (Rno)
- LOC101731924: marker via orthology, IEA based on Nnmt (Rno)
- nos3: implicated via orthology, IEA based on Nos3 (Rno)
- slc26a4l (solute carrier family 26 member 4 like): marker via orthology, IEA based on Slc26a4 (Rno)
- dio2: implicated via orthology, IEA based on DIO2 (Hsa)
- prl: marker via orthology, IEA based on PRL (Hsa)
- LOC100485981: marker via orthology, IEA based on Nnmt (Rno)
- LOC100498318: marker via orthology, IEA based on CST3 (Hsa)
- selp: marker via orthology, IEA based on SELP (Hsa)
- kl: marker via orthology, IEA based on Kl (Rno)
- pfkm: implicated via orthology, IEA based on Pfk (Dme)
- pparg: implicated via orthology, IEA based on PPARG (Hsa), Pparg (Rno)
- pon2: marker via orthology, IEA based on PON1 (Hsa)
- rheb (Ras homolog, mTORC1 binding): implicated via orthology, IEA based on Rheb (Dme)
- XB990108: marker via orthology, IEA based on CST3 (Hsa)
- pnmtl (phenylethanolamine N-methyltransferase like): marker via orthology, IEA based on Nnmt (Rno)
- cck: marker via orthology, IEA based on CCK (Hsa)
- zbtb16: implicated via orthology, IEA based on Zbtb16 (Rno)
- igfbp2: marker via orthology, IEA based on IGFBP2 (Hsa)
- LOC100491049: marker via orthology, IEA based on Nnmt (Rno)
- LOC108645503: marker via orthology, IEA based on Nnmt (Rno)
- hnf4a: implicated via orthology, IEA based on HNF4A (Hsa)
- LOC116406445: implicated via orthology, IEA based on SLC5A1 (Hsa)
- LOC100495918 (C-type natriuretic peptide 1): marker via orthology, IEA based on NPPB (Hsa)
- rbp4: marker via orthology, IEA based on RBP4 (Hsa)
- nos1: marker via orthology, IEA based on Nos1 (Rno)
- ciita: implicated via orthology, IEA based on CIITA (Hsa)
- LOC116412074: marker via orthology, IEA based on Nnmt (Rno)
- pnmt.2: marker via orthology, IEA based on Nnmt (Rno)
- srebf1: marker via orthology, IEA based on Srebf1 (Rno) | implicated via orthology, IEA based on SREBF1 (Hsa)
- LOC100485680: marker via orthology, IEA based on Nnmt (Rno)
- pcsk1: marker via orthology, IEA based on Pcsk1 (Rno)
- gstm1: implicated via orthology, IEA based on GSTM1 (Hsa)
- slc6a14: marker via orthology, IEA based on Slc6a14 (Rno)
- lipg: marker via orthology, IEA based on LIPG (Hsa)
- LOC100492889: marker via orthology, IEA based on Nnmt (Rno)
- tnf: marker via orthology, IEA based on Tnf (Rno)
- rhebl1: implicated via orthology, IEA based on Rheb (Dme)
- LOC100491968: marker via orthology, IEA based on C3 (Hsa)
- XB5846576: marker via orthology, IEA based on Nnmt (Rno)
- ngf: marker via orthology, IEA based on NGF (Hsa)
- fabp2: implicated via orthology, IEA based on FABP2 (Hsa)
- acat2 (acetyl-CoA acetyltransferase 2): implicated via orthology, IEA based on ACAT2 (Hsa)
- lmna: implicated via orthology, IEA based on LMNA (Hsa)
- hmgcr: implicated via orthology, IEA based on Hmgcr (Rno) | marker via orthology, IEA based on Hmgcr (Rno)
- il18: marker via orthology, IEA based on Il18 (Rno)
- oxt: marker via orthology, IEA based on Oxt (Rno)
- igf1r: marker via orthology, IEA based on Igf1r (Rno)
- adm: implicated via orthology, IEA based on Adm (Rno)
- LOC100491384: marker via orthology, IEA based on Nnmt (Rno)
- cst8: marker via orthology, IEA based on CST3 (Hsa)
- ywhaz: marker via orthology, IEA based on Ywhaz (Rno)
- igf1: marker via orthology, IEA based on Igf1 (Rno) | implicated via orthology, IEA based on IGF1 (Hsa)
- vegfb: marker via orthology, IEA based on VEGFA (Hsa)
- XB5814630: marker via orthology, IEA based on Nnmt (Rno)
- apoa1: marker via orthology, IEA based on APOA1 (Hsa)
- soat2 (sterol O-acyltransferase 2): implicated via orthology, IEA based on SOAT2 (Hsa)
- LOC116408197: implicated via orthology, IEA based on BAAT (Hsa)
- inppl1a: implicated via orthology, IEA based on INPPL1 (Hsa)
- gpx3: marker via orthology, IEA based on GPX3 (Hsa)
- LOC100497914: marker via orthology, IEA based on C3 (Hsa)
- vegfa: marker via orthology, IEA based on VEGFA (Hsa)
- crp.1: implicated via orthology, IEA based on CRP (Hsa)
- ucp3: marker via orthology, IEA based on Ucp3 (Rno)
- sirt1 (sirtuin 1): implicated via orthology, IEA based on Sirt1 (Rno)
- pdia3: marker via orthology, IEA based on Pdia3 (Rno)
- ldhb: implicated via orthology, IEA based on Ldh (Dme)
- serpine1: implicated via orthology, IEA based on Serpine1 (Rno)
- c3: marker via orthology, IEA based on C3 (Hsa)
- fas: marker via orthology, IEA based on Fas (Rno)
- cyba: marker via orthology, IEA based on Cyba (Rno)
- pla2g6: marker via orthology, IEA based on Pla2g6 (Rno)
- LOC101730739: implicated via orthology, IEA based on SOAT2 (Hsa)
- fabp5: marker via orthology, IEA based on FABP4 (Hsa)
- nbn: implicated via orthology, IEA based on NBN (Hsa)
- LOC100492223: marker via orthology, IEA based on Nnmt (Rno)
- ldha: implicated via orthology, IEA based on Ldh (Dme)
- LOC100492966: marker via orthology, IEA based on C3 (Hsa)
- bglap: marker via orthology, IEA based on BGLAP (Hsa)
- LOC100491548: marker via orthology, IEA based on Nnmt (Rno)
- LOC100497944 (nicotinamide N-methyltransferase-like): marker via orthology, IEA based on Nnmt (Rno)
- adipoq: marker via orthology, IEA based on ADIPOQ (Hsa)
- ucp2: marker via orthology, IEA based on Ucp2 (Rno)
- pla2g4a: marker via orthology, IEA based on Pla2g4a (Rno)
- pdha1: implicated via orthology, IEA based on Pdha1 (Dme)
- slc6a14.2: marker via orthology, IEA based on Slc6a14 (Rno)
- LOC100496716: marker via orthology, IEA based on Il18 (Rno)
- ins: marker via orthology, IEA based on INS (Hsa)
- hmox1: marker via orthology, IEA based on Hmox1 (Rno)
- pla2g7: marker via orthology, IEA based on Pla2g7 (Rno)
- pfkp: implicated via orthology, IEA based on Pfk (Dme)
- abca1: implicated via orthology, IEA based on ABCA1 (Hsa)
- pkm: implicated via orthology, IEA based on Pyk (Dme)
- fabp4: marker via orthology, IEA based on FABP4 (Hsa)
- ephx1: implicated via orthology, IEA based on EPHX1 (Hsa)
- g6pc1.3: marker via orthology, IEA based on G6pc1 (Rno)
- g6pd: marker via orthology, IEA based on G6pd (Rno)
- mtmr9: implicated via orthology, IEA based on MTMR9 (Hsa)
- cd36l: implicated via orthology, IEA based on CD36 (Hsa), Cd36 (Rno)
- nnmt: marker via orthology, IEA based on Nnmt (Rno)
- XB5821669: marker via orthology, IEA based on Nnmt (Rno)
- LOC100494295: marker via orthology, IEA based on BCHE (Hsa)
- LOC100492062: marker via orthology, IEA based on Nnmt (Rno)
- lta4h: marker via orthology, IEA based on LTA4H (Hsa)
- lrp6: implicated via orthology, IEA based on LRP6 (Hsa)
- LOC100494903: marker via orthology, IEA based on ICAM1 (Hsa)
- cd36: implicated via orthology, IEA based on CD36 (Hsa), Cd36 (Rno)
- retn.3 (resistin, gene 3): implicated via orthology, IEA based on RETN (Hsa)
- amt: implicated via orthology, IEA based on Amt (Rno)
- aldh4a1: implicated via orthology, IEA based on PUT2 (Sce)
- tnfrsf1a: implicated via orthology, IEA based on TNFRSF1A (Hsa)
- crp.2 (C-reactive protein, pentraxin-related, gene 2): implicated via orthology, IEA based on CRP (Hsa)
- hsd11b1: implicated via orthology, IEA based on HSD11B1 (Hsa) | marker via orthology, IEA based on Hsd11b1 (Rno); IEA based on HSD11B1 (Hsa)
- hdac3: marker via orthology, IEA based on Hdac3 (Rno)
- igf2: implicated via orthology, IEA based on Igf2 (Rno)
- capn10: implicated via orthology, IEA based on CAPN10 (Hsa)
- XB5745823: implicated via orthology, IEA based on HBB (Hsa)
- scg3: implicated via orthology, IEA based on SCG3 (Hsa)
- baat: implicated via orthology, IEA based on BAAT (Hsa)
- irs1: marker via orthology, IEA based on Irs1 (Rno)
- LOC100491286: marker via orthology, IEA based on Nnmt (Rno)
- smarcc1: marker via orthology, IEA based on SMARCC1 (Hsa)
- thbd: marker via orthology, IEA based on THBD (Hsa)
- apob: marker via orthology, IEA based on APOB (Hsa)
- lepr: implicated via orthology, IEA based on Lepr (Rno)
- LOC116406441 (P2Y purinoceptor 2-like): marker via orthology, IEA based on P2ry2 (Rno)
- fasn: marker via orthology, IEA based on Fasn (Rno)
- LOC100498019: marker via orthology, IEA based on PRL (Hsa)
- sell (selectin L): marker via orthology, IEA based on SELP (Hsa)
- trpv4l.3: implicated via orthology, IEA based on TRPV4 (Hsa)
